skin (part 1 of 3)
Sus scrofa, TISSUES (Jensen lab), experiments channel; confidence from 1 to 5

The integument of an animal (as a fur-bearing mammal or a bird) separated from the body usually with its hair or feathers.

Identifier: BTO:0001253
Parent terms: is a integument
Aspect: BrendaTissueOBO

Genes annotated directly: confidence 0, Array (3743):
A0A286ZHX0_PIG, A0A286ZW56_PIG, A0A287A642_PIG, A0A287ALR0_PIG, A0A287ANG8_PIG, A0A287AP59_PIG, A0A287B4H3_PIG, A0A287B8J8_PIG, A0A287BDN8_PIG, A0A287BHN8_PIG, A0A5G2QDW9_PIG, A0A5G2QE41_PIG, A0A5G2QG23_PIG, A0A5G2QGQ9_PIG, A0A5G2QZ01_PIG, A0A5G2QZE0_PIG, A0A5G2R693_PIG, A0A5G2R6Z1_PIG, A0A5G2R9S5_PIG, A0A5G2RFA1_PIG, A0A5G2RGZ8_PIG, A0A5G2RNA6_PIG, A1BG, A1CF, AACS,
AAGAB, AASDHPPT, AATF, ABAT, ABCA3, ABCA5, ABCB1, ABCB6, ABCC10, ABCC2, ABCC3, ABCF2, ABCG1, ABCG8, ABHD11, ABHD14A, ABHD3, ABI2, ABITRAM, ABL1, ABL2, ABRA, ABRACL, ABTB1, ACAD10,
ACAD11, ACAD9, ACADM, ACADS, ACAP3, ACAT1, ACBD5, ACBD6, ACE, ACE2, ACKR1, ACKR2, ACOT13, ACOT6, ACOT7, ACOT8, ACOT9, ACOX3, ACSBG1, ACSF2, ACSM5, ACSS2, ACTL6A, ACTN2, ACVRL1,
ACYP1, ADA, ADAM10, ADAM11, ADAM2, ADAM21, ADAM22, ADAM28, ADAM8, ADAMTS15, ADAMTS19, ADAMTS20, ADAMTS3, ADAMTS4, ADAMTS8, ADAMTSL4, ADAP1, ADAP2, ADARB1, ADAT1, ADAT2, ADCK1, ADCY10, ADCY5, ADCY6,
ADD2, ADGRA1, ADGRA3, ADGRB2, ADGRB3, ADGRF5, ADGRG5, ADGRL4, ADH1C, ADI1, ADIG, ADK, ADNP2, ADORA3, ADPGK, ADPRH, ADPRM, ADPRS, ADRA1B, ADRA2A, ADRB1, ADSS2, AEN, AFG1L, AFG2B,
AGAP2, AGAP3, AGBL5, AGMO, AGTRAP, AHRR, AHSG, AIFM1, AK1, AK2, AK5, AK8, AKAP10, AKAP12, AKAP17B, AKAP7, AKIP1, AKIRIN2, AKR1B1, AKR7A2, AKT1S1, AKT3, ALAS1, ALAS2, ALDH16A1,
ALDH1L1, ALDH2, ALDH5A1, ALG1, ALG13, ALG2, ALG5, ALG6, ALKBH2, ALKBH4, ALKBH8, ALOX15B, AMBP, AMELX, AMER1, AMIGO1, AMIGO3, AMN, AMOTL2, AMT, ANAPC10, ANAPC11, ANAPC5, ANAPC7, ANGEL2,
ANGPT2, ANGPTL7, ANK1, ANK3, ANKMY2, ANKRD11, ANKRD13B, ANKRD22, ANKRD29, ANKRD33B, ANKRD35, ANKRD42, ANKRD46, ANKRD49, ANKRD60, ANKS1A, ANKS3, ANKZF1, ANP32E, AP1AR, AP1G2, AP1S2, AP2S1, AP5M1, AP5S1,
APBB1, APEX2, APH1B, APLF, APLP1, APOBEC3B, APOM, AQP2, AQP7, AQP9, ARF3, ARHGAP17, ARHGAP18, ARHGAP23, ARHGAP24, ARHGAP25, ARHGAP30, ARHGAP36, ARHGAP39, ARHGAP45, ARHGDIB, ARHGEF1, ARHGEF11, ARHGEF15, ARHGEF19,
ARHGEF39, ARHGEF40, ARHGEF7, ARID3B, ARID4A, ARID5A, ARK2C, ARL10, ARL2BP, ARL4A, ARL4D, ARL6, ARMC7, ARMC9, ARNT2, ARPIN, ARRDC3, ARSG, ART1, AS3MT, ASAH2, ASB13, ASB15, ASB8, ASCL4,
ASF1A, ASF1B, ASL, ASPA, ASPHD2, ASTE1, ASXL1, ATAD2, ATF3, ATF5, ATG12, ATG14, ATG16L1, ATG2A, ATG4C, ATL1, ATL3, ATOH8, ATOSB, ATP10A, ATP10B, ATP1B2, ATP5ME, ATP5MG, ATP5MK,
ATP6V0A4, ATP6V1B1, ATP6V1C1, ATP6V1C2, ATP6V1D, ATP6V1F, ATP6V1G2, ATPAF2, ATXN2L, ATXN7L2, ATXN7L3, AURKB, AVPR1B, AXIN2, AZGP1, AZIN2, B3GAT2, B3GLCT, B3GNT5, B4GALT2, B4GALT3, B9D2, BACC1, BAG1, BAG4,
BAIAP3, BANK1, BANP, BAP1, BARD1, BARHL1, BARX2, BAX, BBS4, BCAM, BCAP29, BCAS4, BCCIP, BCDIN3D, BCKDHB, BCL3, BCL6B, BCL7A, BCL7B, BCOR, BCORL1, BDH2, BDKRB2, BEND4, BET1,
BEX1, BEX5, BHLHA9, BICD1, BICDL1, BICDL2, BICRA, BIN3, BLM, BLOC1S5, BLTP1, BLTP2, BLTP3B, BLVRA, BMAL2, BMI1, BMP3, BMP5, BMP6, BMPER, BNC1, BNIP1, BOK, BOLA1, BOLA3,
BORCS5, BPHL, BPIFA1, BPIFB2, BRAT1, BRD7, BRINP2, BRMS1L, BRPF3, BSPRY, BTBD17, BTBD8, BTNL9, BUB1B, BUD23, C10orf90, C11orf1, C11orf42, C11orf53, C11orf54, C11orf80, C12H17orf75, C12orf29, C12orf49, C12orf50,
C12orf65, C12orf66, C14H22orf15, C14H8orf74, C14orf119, C15H2orf69, C15orf39, C17H20orf173, C19orf12, C19orf54, C1GALT1C1, C1H15orf61, C1orf112, C1orf210, C1orf56, C1orf74, C1QL3, C1QTNF12, C1QTNF3, C1QTNF7, C1RL, C20orf27, C2CD3, C2orf49, C2orf72,
C2orf73, C2orf88, C3, C3H2orf42, C3orf18, C3orf67, C4orf46, C5H22orf23, C5orf15, C5orf30, C5orf34, C6H19orf33, C6orf62, C7orf50, C8G, C9orf131, C9orf152, C9orf72, CA10, CA11, CA2, CA9, CABLES2, CACNA1D, CACNA1E,
CACNA1G, CACNA1I, CACNB2, CACNB3, CACNG5, CADM2, CADM4, CADPS2, CALCR, CALHM2, CALHM4, CALY, CAMK1, CAMKV, CAMTA2, CAP2, CAPN12, CAPN3, CAPRIN1, CAPRIN2, CARD14, CARD19, CARHSP1, CARM1, CARNMT1,
CARS2, CASD1, CASP10, CASP9, CASR, CASS4, CATSPER2, CAV2, CAVIN4, CBFA2T3, CBLN4, CBR4, CBX1, CBX4, CBX8, CC2D1B, CC2D2A, CCBE1, CCDC102A, CCDC107, CCDC12, CCDC126, CCDC137, CCDC17, CCDC170,
CCDC177, CCDC185, CCDC188, CCDC191, CCDC24, CCDC33, CCDC59, CCDC60, CCDC61, CCDC66, CCDC71, CCDC74B, CCDC82, CCDC88A, CCDC9, CCL11, CCL17, CCL28, CCL4, CCM2, CCN3, CCN4, CCN5, CCN6, CCNB2,
CCNE2, CCNJ, CCNJL, CCNQ, CCNYL1, CCR10, CCT8L2, CD1.1, CD14, CD200R1, CD22, CD248, CD28, CD37, CD40, CD48, CD69, CD72, CD8A, CD93, CDC123, CDC14A, CDC20, CDC25A, CDC34,
CDC40, CDCA7, CDH16, CDH18, CDH23, CDH6, CDK1, CDK11, CDK14, CDK3, CDKAL1, CDKN2AIP, CDKN2C, CDKN3, CDNF, CDPF1, CDR2L, CDX2, CECR2, CELA2, CELF1, CELF6, CELSR3, CENPA, CENPC,
CENPE, CENPF, CENPK, CENPP, CENPV, CEP104, CEP131, CEP135, CEP170B, CEP20, CEP290, CEP41, CEP43, CEP63, CEP68, CEP76, CEP85L, CEP89, CEP97, CERT1, CFAP184, CFAP58, CFAP70, CFP, CFTR,
CGNL1, CGREF1, CGRRF1, CHAD, CHADL, CHCHD10, CHCHD5, CHD1, CHD1L, CHD7, CHDH, CHEK1, CHFR, CHGB, CHIC1, CHM, CHMP1A, CHMP6, CHN1, CHODL, CHPF, CHRD, CHRDL2, CHRNA3, CHRNA9,
CHST12, CHST15, CIAO1, CIAO2B, CIAPIN1, CIB2, CIDEA, CIITA, CINP, CISD3, CISH, CITED4, CKAP2, CKAP2L, CKM, CLASRP, CLCC1, CLCF1, CLCN1, CLCN6, CLDN11, CLDN14, CLDN18, CLEC11A, CLEC19A,
CLEC1A, CLEC2D, CLEC7A, CLIC2, CLIC5, CLIP2, CLK1, CLK3, CLMB, CLSPN, CMAS, CMKLR1, CMTM5, CMTM6, CMTM7, CMTR1, CMTR2, CNIH3, CNKSR3, CNNM2, CNPY2, CNST, CNTN1, CNTN3, CNTN4,
CNTNAP5, CNTROB, COASY, COG5, COL13A1, COL15A1, COL16A1, COL26A1, COL4A1, COL4A2, COL4A4, COL4A5, COL4A6, COL6A5, COL8A1, COL8A2, COL9A2, COLEC10, COLGALT2, COLQ, COMMD2, COMMD3, COMMD8, COP1, COPS8,
COPS9, COQ10B, COQ8A, CORIN, CORO1A, CORO2A, COX10, COX15, COX17, COX18, CP, CPN1, CPNE5, CPNE8, CPOX, CPS1, CPSF4, CPT2, CPVL, CPXM2, CRACR2A, CRADD, CREB3, CREB3L4, CRISP2,
CRISPLD1, CRLF1, CRLF3, CRLS1, CRNN, CROT, CRPPA, CRTAC1, CRTAP, CRTC2, CRTC3, CRYM, CSF2, CSF3, CSK, CSKMT, CSNK1G2, CSPP1, CSRNP3, CSTA, CTBP2, CTCFL, CTDP1, CTF1, CTNNA2,
CTNNBL1, CTNND2, CTRB2, CTRL, CTSL, CTSO, CTSS, CTTNBP2, CUEDC1, CUL2, CUL4B, CUL5, CUTC, CUX1, CWC22, CXorf38, CXXC5, CYB561D1, CYB5R3, CYBC1, CYP11A1, CYP19A1, CYP21A1, CYP27A1, CYP2B6B,
CYP2D6, CYP2J34, CYP2U1, CYP2W1, CYP39A1, CYP4A24, CYP4V2, CYP7A1, CYP7B1, CYRIA, CYRIB, CYTL1, DACH1, DACT1, DAGLB, DALRD3, DAP3, DAPP1, DARS1, DARS2, DBH, DBNDD1, DBNL, DCAF10, DCAF11,
DCAF12, DCBLD1, DCLK2, DCLRE1A, DCLRE1B, DCPS, DCTN3, DCUN1D4, DCUN1D5, DCX, DDRGK1, DDX20, DDX23, DDX24, DDX4, DDX42, DDX47, DDX51, DDX52, DDX55, DDX56, DDX60, DECR2, DEF6, DEFB1,
DEGS2, DENND11, DENND2A, DENR, DEPP1, DET1, DFFA, DFFB, DGAT1, DGKE, DGKZ, DHDDS, DHFR, DHODH, DHRS1, DHRS4, DHRS9, DHTKD1, DHX29, DHX30, DHX40, DHX58, DHX8, DIPK2A, DIPK2B,
DIS3L, DIS3L2, DISP2, DISP3, DIXDC1, DLD, DLEU7, DLG2, DLGAP2, DLGAP5, DLST, DLX1, DMAP1, DMRTA2, DMRTB1, DMXL1, DMXL2, DNAAF5, DNAAF8, DNAH12, DNAH9, DNAJA3, DNAJB12, DNAJB14, DNAJB3,
DNAJB4, DNAJB5, DNAJC12, DNAJC15, DNAJC16, DNAJC17, DNAJC2, DNAJC9, DNAL1, DNASE1, DNTTIP1, DOCK11, DOCK3, DOCK4, DOK1, DOK5, DOLK, DOLPP1, DOP1B, DPF1, DPF2, DPF3, DPH5, DPP10, DRAXIN,
DRD2, DSCAM, DSE, DSTYK, DTL, DTWD1, DTX1, DTX3, DTX3L, DUOX2, DUS1L, DUSP10, DUSP13B, DUSP2, DUSP28, DUSP3, DUSP4, DUSP5, DYM, DYNC1I1, DYNC2I1, DYRK2, DYRK3, DZIP1, E2F1,
E2F5, E2F6, E4F1, EBF2, EBNA1BP2, EBP, ECD, ECHDC3, EDA, EDAR, EDARADD, EDDM3B, EDEM2, EDN1, EED, EEF2KMT, EEIG2, EFCAB6, EFCAB7, EFL1, EFNA4, EFNA5, EFR3B, EGFL7, EGFLAM,
EGLN2, EGR2, EHD4, EHF, EID1, EIF1B, EIF2AK1, EIF2AK2, EIF2AK3, EIF2B3, EIF2S1, EIF3M, EIF4E2, ELAC1, ELAC2, ELAPOR2, ELAVL3, ELK4, ELL3, ELMO3, ELMOD2, ELMOD3, ELP1, EMC10, EMC2,
EMC8, EMC9, EME1, EMID1, EMILIN1, EMILIN2, EMILIN3, EML2, EML3, ENGASE, ENHO, ENO4, ENOX2, ENTR1, ENTREP2, ENTREP3, EOGT, EPB41L3, EPDR1, EPHA1, EPHA2, EPHA7, EPHA8, EPHB4, EPHB6,
ERCC4, ERCC6, ERCC6L2, ERCC8, EREG, ERGIC1, ERICH1, ERICH3, ERMARD, ERMP1, ERN1, ERO1B, ESCO2-2, ESF1, ESPNL, ESR2, ESRRB, ESRRG, ETFRF1, ETHE1, ETNPPL, ETV1, EVC, EVI5, EVI5L,
EVL, EVPL, EXD2, EXD3, EXO5, EXOSC1, EXOSC2, EXOSC3, EXTL2, EZH1, F12, F1RF63_PIG, F1RHG2_PIG, F1RI37_PIG, F1RQ46_PIG, F1RXJ3_PIG, F1RXJ8_PIG, F1RYH2_PIG, F1S1H9_PIG, F1S501_PIG, F1S975_PIG, F1S9H7_PIG, F1SUX2_PIG, F2RL2, F5,
FA2H, FAM110A, FAM110B, FAM114A2, FAM117A, FAM120B, FAM124A, FAM131C, FAM149A, FAM149B1, FAM170B, FAM178B, FAM181B, FAM185A, FAM193A, FAM20C, FAM221B, FAM234B, FAM3A, FAM3B, FAM43A, FAM53C, FAM76B, FAM78A, FAM78B,
FAM81A, FANCG, FAR1, FAR2, FARP1, FAS, FAT3, FAXDC2, FBLIM1, FBLN7, FBXL18, FBXL6, FBXO17, FBXO22, FBXO24, FBXO3, FBXO39, FBXO4, FBXO40, FCGBP, FCHSD2, FCRLA, FCSK, FDPS, FERMT1,
FFAR4, FGD5, FGF10, FGF12, FGF21, FGF23, FGF8, FGFR3, FGGY, FHIP1B, FHIP2B, FIGLA, FIGN, FILIP1, FILIP1L, FJX1, FKBP1B, FKBP3, FKBPL, FLAD1, FLNC, FLOT2, FLT3, FLVCR1, FLYWCH1,
FMN2, FNBP1L, FNDC1, FNDC4, FNTB, FOXA2, FOXA3, FOXB1, FOXD4, FOXF2, FOXJ1, FOXL1, FOXM1, FRG1, FRMD1, FRMD3, FRMD8, FRMPD2, FSD1L, FST, FSTL5, FTCD, FTH1, FTSJ1, FUBP3,
FUNDC1, FUT1, FUT2, FUT9, FXN, FXR2, FXYD2, FZD6, G2E3, G6PC3, GAB2, GABPB1, GABPB2, GABRQ, GALE, GALK1, GALM, GALNT11, GALNT16, GALNT2, GALNT5, GALNT9, GALP, GALR2, GANC,
GAPVD1, GAREM1, GAREM2, GATA2, GATA4, GATA5, GATAD1, GATC, GATM, GBE1, GCC1, GCC2, GCKR, GCLC, GCLM, GDAP1L1, GDF10, GDF11, GDF2, GDPD5, GEMIN2, GEMIN5, GET1, GFM1, GFOD1,
GFRA4, GGA2, GGA3, GGACT, GGCT, GGH, GGT5, GGT6, GGT7, GHDC, GIGYF2, GJA9, GK5, GLA, GLI1, GLI2, GLI4, GLIPR1, GLMN, GLMP, GLRX3, GLTPD2, GMCL1, GMNN, GMPR2,
GMPS, GNAZ, GNG14, GNL1, GNL3, GNPAT, GNPDA2, GNRHR2, GOLGA2, GOLGA5, GOLGB1, GOLM1, GOLT1B, GON4L, GON7, GOPC, GOT1, GP2, GPAT3, GPATCH1, GPATCH4, GPC4, GPC6, GPD1, GPD1L,
GPD2, GPN1, GPR108, GPR132, GPR15, GPR153, GPR155, GPR176, GPR183, GPR19, GPR37L1, GPR52, GPR63, GPRASP3, GPRC5B, GPRC5C, GPRC6A, GPRIN1, GPSM3, GPT, GRAMD1A, GRAMD1B, GRAMD2A, GRAP2, GRB10,
GREM2, GRHPR, GRIA1, GRIK3, GRIN2A, GRIN3A, GRIP1, GRIP2, GRK4, GRK7, GRM1, GRM7, GRP, GSDMD, GSKIP, GSS, GSTCD, GSTM3, GSTO1, GSTZ1, GTF2B, GTF2H2C, GTF2H3, GTF3A, GTF3C1,
GTF3C3, GTF3C6, GTPBP10, GUCD1, GUCY1A1, GUCY2D, GUF1, GULP1, GUSB, GZMB, GZMM, HACL1, HAND1, HAPLN3, HAT1, HAUS5, HAUS7, HAVCR1, HAX1, HCCS, HCLS1, HCRT, HCST, HDAC2, HDDC2,
HDGFL1, HEATR6, HECTD3, HECTD4, HELB, HEMK1, HENMT1, HEPACAM, HEPACAM2, HEPHL1, HES3, HES6, HEXIM2, HEYL, HGF, HHEX, HHIP, HHIPL1, HIBCH, HIGD1A, HINT1, HINT3, HIRIP3, HK1, HLTF,
HLX, HMBS, HMCES, HMGA2, HMGB2, HMGCL, HMGN3, HMGXB3, HMX1, HMX2, HMX3, HNF1A, HNF1B, HNMT, HNRNPLL, HOXA13, HOXB1, HOXB2, HOXB3, HOXB5, HOXB6, HOXC4, HOXD10, HOXD3, HOXD4,
HOXD8, HP, HPS5, HS2ST1, HS3ST3A1, HS6ST2, HS6ST3, HSD11B1L, HSD17B1, HSD17B7, HSDL1, HSF1, HSF2, HSF2BP, HSPBAP1, HSPBP1, HTR2A, HTR3A, HTRA3, HTT, HYKK, HYOU1, HYPK, I3L9Z6_PIG, I3LA07_PIG,
I3LAX9_PIG, I3LLG5_PIG, I3LM43_PIG, I3LN83_PIG, I3LND9_PIG, ICE1, ICE2, ID4, IER3IP1, IFI35, IFI44, IFIT1, IFIT2, IFN-DELTA-5, IFRD2, IFT122, IFT22, IFT38, IFT43, IFT54, IFT88, IGF2BP1, IGF2BP2, IGF2BP3, IGFALS,
IGFBP2, IGSF1, IGSF11, IGSF8, IGSF9, IGSF9B, IHH, IKBKE, IKBKG, IL10RA, IL11RA, IL12A, IL15, IL18BP, IL18R1, IL21R, IL2RG, IL34, IL4R, ILF3, ILKAP, IMMP2L, IMPA1, IMPDH1, IMPG1,
ING1, ING3, INHBA, INIP, INO80B, INO80E, INPP5A, INPP5D, INPP5F, INPP5J, INS, INSYN2A, INTS1, INTS11, INTS13, INTS2, INTS4, INTS5, INTS6L, INTS7, INTS8, IPO8, IQSEC3, IRAK2, IRF2BP1,
IRF9, IRGQ, IRX3, ISCA2, ISG20L2, ISM1, ISM2, ISOC2, ISX, ITFG2, ITGA11, ITGA2B, ITGA8, ITGB3, ITIH2, ITIH4, IYD, IZUMO1, IZUMO1R, IZUMO2, JADE1, JADE3, JAK2, JAML, JCHAIN,
JMJD6, JMY, JPH2, JPH4, JPT1, JUNB, K7GRN6_PIG, K7GSB8_PIG, KANSL2, KASH5, KAT2A, KATNB1, KATNIP, KAZALD1, KBTBD12, KBTBD3, KBTBD7, KCNB1, KCNC1, KCNC4, KCND2, KCNE4, KCNG1, KCNG2, KCNG3,
KCNH2, KCNIP1, KCNJ11, KCNJ14, KCNJ3, KCNK10, KCNK12, KCNK15, KCNK17, KCNK6, KCNMB3, KCNQ4, KCNQ5, KCNU1, KCTD11, KCTD17, KDF1, KDM1B, KDM6B, KDM8, KHDRBS3, KHNYN, KHSRP, KIAA0408, KIAA0513,
KIAA0586, KIAA0754, KIAA1328, KIF11, KIF14, KIF15, KIF20B, KIF23, KIF24, KIF27, KIF2C, KIF3B, KIF3C, KIF4A, KIFC3, KIRREL3, KISS1, KLF1, KLHDC2, KLHDC4, KLHDC7A, KLHDC8A, KLHL1, KLHL14, KLHL20,
KLHL32, KLHL33, KLHL35, KLHL41, KLHL5, KLHL8, KMT2B, KMT2D, KMT5A, KNDC1, KPNA7, KPTN, KRT32, KRT36, KRT75, KRTCAP3, KSR1, KY, L3MBTL2, L3MBTL3, LAMC2, LAMC3, LAMTOR2, LAPTM5, LARS2,
LBP, LCAT, LCK, LCN10, LCN6, LCOR, LCORL, LDB3, LDLRAD1, LDLRAD2, LDLRAD3, LEF1, LEMD2, LEMD3, LETM1, LETM2, LGALS4, LGI1, LGI3, LHCGR, LHFPL1, LHFPL7, LHX6, LHX8, LHX9,
LIAS, LIF, LIMK1, LIMS2, LIN37, LIN52, LIN54, LIN7B, LINGO1, LINS1, LIPH, LIPN, LITAF, LLPH, LMBR1L, LMF1, LMLN, LMNB2, LMTK1, LMTK2, LMX1A, LMX1B, LNP1, LNPEP, LNPK,
LOC100152206, LOC100152475, LOC100152712, LOC100152873, LOC100152878, LOC100153093, LOC100153240, LOC100153360, LOC100153598, LOC100153719, LOC100153913, LOC100153925, LOC100154723, LOC100154959, LOC100155138, LOC100155381, LOC100155738, LOC100155759, LOC100155823, LOC100156062, LOC100156119, LOC100156611, LOC100157508, LOC100157581, LOC100157987,
LOC100158011, LOC100158167, LOC100510975, LOC100511340, LOC100511937, LOC100512174, LOC100512549, LOC100512926, LOC100512976, LOC100513259, LOC100513362, LOC100513415, LOC100513557, LOC100513800, LOC100513863, LOC100514009, LOC100514282, LOC100514356, LOC100514671, LOC100514860, LOC100514986, LOC100515166, LOC100515551, LOC100515559, LOC100515784,
LOC100515837, LOC100516084, LOC100516454, LOC100516511, LOC100516631, LOC100517129, LOC100517771, LOC100517900, LOC100518052, LOC100518330, LOC100518616, LOC100519177, LOC100519473, LOC100519506, LOC100519606, LOC100519710, LOC100520342, LOC100520442, LOC100521877, LOC100522130, LOC100522263, LOC100523076, LOC100523079, LOC100523420, LOC100523624,
LOC100523670, LOC100523805, LOC100523913, LOC100524022, LOC100524156, LOC100524388, LOC100524737, LOC100524873, LOC100525053, LOC100525471, LOC100525476, LOC100620277, LOC100620339, LOC100620521, LOC100620532, LOC100621521, LOC100621771, LOC100622424, LOC100622590, LOC100624109-2, LOC100624149, LOC100624226, LOC100625111, LOC100627167, LOC100628183,
LOC100736607, LOC100736710, LOC100736743, LOC100737069, LOC100737816, LOC100737912, LOC100737988, LOC100738083, LOC100738412, LOC100738642, LOC100738739, LOC100739490, LOC100739499, LOC102158088, LOC102164650, LOC102165149, LOC106506400, LOC106507488, LOC106510297, LOC110255217, LOC110255232, LOC110255374, LOC110258581, LOC110258722, LOC110258855,
LOC110258939, LOC110258963, LOC110259001, LOC110259006, LOC110259104, LOC110260678, LOC396787, LOC396795, LOC641352, LONRF1, LOXL1, LOXL4, LPCAT2, LRATD1, LRCH2, LRIF1, LRP11, LRP2, LRP2BP, LRP3, LRP8, LRRC18, LRRC2, LRRC24, LRRC38,
LRRC4, LRRC43, LRRC73, LRRC8B, LRRCC1, LRRFIP2, LRRK2, LRRTM3, LRSAM1, LRWD1, LSM11, LSM3, LSM6, LSR, LTV1, LY6H, LY75, LYN, LYPD6B, LYPLA2, LYSMD4, LZTR1, LZTS1, MAB21L4, MAD2L1,
MAD2L2, MAFK, MAGEB18, MAGEF1, MAGEL2, MAGI1, MAGI2, MAGIX, MAGOHB, MAIP1, MAMDC4, MAMLD1, MAN1C1, MAN2A2, MANBA, MANF, MAP1LC3A, MAP2K5, MAP3K12, MAP3K13, MAP3K21, MAP3K6, MAPDA, MAPK4, MARK1,
MARVELD2, MASP1, MAST2, MAT2B, MATN1, MBD6, MBOAT7, MC3R, MCAM, MCCD1, MCEE, MCF2, MCHR1, MCM3, MCM8, MCM9, MCRIP2, MCRS1, MCTP2, MCUR1, MDC1, MDFI, MDFIC, MECOM, MED10,
MED12L, MED24, MED25, MED27, MED8, MEDAG, MEGF11, MEGF8, MEIS3, MEMO1, MEOX1, MEPCE, MERTK, MESP1, METAP1, METAP1D, METRN, METRNL, METTL1, METTL21A, METTL24, METTL25, METTL25B, METTL2A, METTL4,
METTL5, METTL6, MFSD2A, MFSD8, MGAT3, MGAT4A, MGAT4C, MGAT5B, MGME1, MGST2, MIB2, MICAL1, MICALL1, MICALL2, MICU3, MID2, MIDEAS, MIER1, MIGA1, MINDY3, MINDY4, MIR100, MIR103-1, MIR105-2, MIR124A-2,
MIR1285, MIR152, MIR181C, MIR187, MIR205, MIR218-1, MIR2411, MIR27A, MIR32, MIR362, MIR411, MIR429, MIR484, MIR504, MIR652, MIR744, MIR9-1, MIR95, MIR98, MIR99A, MIR99B, MIRLET7A-1, MIRLET7I, MKRN1, MKRN2,
MLH1, MLKL, MLST8, MLX, MMAB, MME, MMGT1, MMP1, MMP15, MMP19, MMP24, MMP7, MMP9, MN1, MOB3C, MOB4, MOGAT2, MOK, MON1A, MORC3, MORN2, MOV10, MOXD1, MPG, MPHOSPH8,
MPI, MPLKIP, MR1, MRE11, MREG, MRM1, MRM3, MRPL1, MRPL10, MRPL12, MRPL14, MRPL19, MRPL22, MRPL28, MRPL35, MRPL38, MRPL43, MRPL45, MRPL47, MRPL50, MRPS11, MRPS17, MRPS18B, MRPS24, MRPS25,
MRPS27, MRPS30, MRPS31, MRPS35, MRPS5, MRPS6, MRPS7, MSH2, MSI1, MSI2, MSL1, MSMB, MSX1, MT-2B, MTARC1, MTCP1, MTERF1, MTERF2, MTERF3, MTF2, MTFR2, MTG1, MTHFD2, MTHFSD, MTIF2,
MTM1, MTMR11, MTMR14, MTMR4, MTO1, MTOR, MTREX, MTRR, MTX1, MUSK, MVK, MX1, MYB, MYBBP1A, MYBPC2, MYCL, MYCN, MYCT1, MYEF2, MYH14, MYH7, MYL1, MYLK, MYO16, MYO18B,
MYO1B, MYO1G, MYO5B, MYOZ2, MYPOP, MYRIP, MYT1L, N4BP3, NAA16, NAA30, NAA38, NAAA, NACAD, NADSYN1, NAGA, NAGLU, NAGPA, NALF2, NANOS1, NAPB, NARS2, NCAPD3, NCAPH, NCF1, NCKAP1L,
NCKAP5, NCKIPSD, NCLN, NCMAP, NCOA7, NDE1, NDOR1, NDP, NDRG2, NDST3, NDUFA1, NDUFA10, NDUFA5, NDUFA8, NDUFAF3, NDUFB11, NDUFB5, NDUFB6, NDUFB9, NDUFS1, NECTIN2, NECTIN3, NEDD8, NEDD9, NEFM,
NEGR1, NEIL3, NEK1, NEK10, NEK8, NELFB, NEMP2, NENF, NEU3, NEURL1B, NEURL4, NEXN, NFATC2, NFATC2IP, NFIL3, NFKBIE, NFRKB, NGB, NGDN, NGFR, NHERF1, NHLH2, NHSL2, NHSL3, NICOL1,
NIF3L1, NIM1K, NIP7, NIT2, NKAP, NKG7, NKIRAS2, NKX2-1, NKX2-3, NKX2-4, NKX2-8, NKX3-1, NKX6-1, NLE1, NLGN1, NLRC3, NLRC5, NLRP7, NMBR, NME2, NME3, NME7, NMRAL1, NMUR1, NMUR2,
NNT, NOAZFP, NOB1, NOC3L, NOC4L, NOL10, NOL4L, NOL6, NOL8, NOLC1, NOP14, NOPCHAP1, NOS1AP, NOS2, NOX4, NPAS3, NPAT, NPHP3, NPLOC4, NPM3, NPR2, NPRL3, NPSR1, NPTX1, NPTX2,
NPTXR, NPY1R, NQO2, NR1H2, NR2C2AP, NR2F1, NR4A1, NR5A1, NR5A2, NRAP, NRG3, NRG4, NRIP1, NRIP2, NRIP3, NRL, NRXN2, NSD1, NSD2, NSL1, NSMAF, NSMCE4A, NSRP1, NSUN3, NSUN4,
NSUN7, NTAQ1, NTF4, NTHL1, NTM, NTN4, NTN5, NTNG1, NTPCR, NUAK2, NUBP2, NUDC, NUDCD1, NUDCD3, NUDT1, NUDT13, NUDT14, NUDT16, NUDT5, NUFIP1, NUP107, NUP133, NUP188, NUP210, NUP35,
NUP42, NUP54, NUP93, NXPE3, NXPH2, NXT1, OAS1, OASL, OAZ2, OBI1, OBP2B, ODAD4, ODF2L, ODR4, OGFOD3, OGG1, OIP5, OLFM3, OLFML1, OLIG1, OMA1, ONECUT2, OPA1, OPRK1, OR10A4,
OR10S1, OR10Z1, OR4K17, OR4K2, OR51C1P, OR51E1, OR51F2, OR6P1, ORAI1, ORAI2, ORC1, ORC3, ORC5, ORC6, OSBP2, OSBPL10, OSBPL6, OSGEP, OSGEPL1, OSGIN2, OTC, OTOP3, OTOS, OTUB2, OTUD6B,
OTUD7B, OTULIN, OTULINL, OTX1, OVOL1, OXSM, P2RX1, P2RX6, P2RY10, P2RY13, P2RY14, P3H3, P3H4, PACS1, PACSIN1, PADI3, PADI4, PAFAH1B3, PAG1, PAICS, PAK1IP1, PAK3, PALB2, PALM2AKAP2, PALS1,
PAMR1, PANX1, PAOX, PAPLN, PAPOLG, PAQR4, PAQR5, PARP14, PARS2, PARVG, PATZ1, PBDC1, PBK, PBX3, PCDH15, PCDH17, PCED1A, PCGF3, PCGF5, PCGF6, PCK2, PCLO, PCMT1, PCNP, PCP4L1,
PCSK2, PCSK4, PCSK9, PCYOX1L, PDC, PDCD1LG2, PDCD7, PDCL, PDE10A, PDE11A, PDE12, PDE1B, PDE3A, PDE4B, PDE7B, PDGFA, PDIA2, PDIA5, PDIK1L, PDK4, PDLIM3, PDYN, PDZD11, PDZK1IP1, PEF1,
PELO, PELP1, PENK, PEX11A, PEX14, PEX3, PEX6, PFDN2, PFDN6, PFKFB1, PFKFB4, PGAM2, PGAP3, PGAP6, PGLYRP1, PGLYRP2, PGLYRP4, PGM3, PHC1, PHETA1, PHF1, PHF10, PHF12, PHF14, PHF7,
PHF8, PHKA1, PHKB, PHKG2, PHLDA2, PHLDB3, PHLPP2, PHTF1, PHTF2, PHYHD1, PHYHIP, PHYKPL, PIANP, PIAS4, PIDD1, PIEZO2, PIF1, PIGV, PIGZ, PIH1D1, PIK3IP1, PIK3R4, PIK3R5, PIKFYVE, PIN1,
PIP4K2B, PIP4K2C, PIR, PITPNM3, PITRM1, PITX2, PITX3, PJA1, PKD1, PKD2, PKD2L1, PKIB, PKLR, PKNOX2, PLA1A, PLA2G1B, PLA2G2C, PLA2G4A, PLA2G4D, PLA2G4F, PLA2R1, PLAA, PLAAT3, PLAG1, PLCB2,
PLCD3, PLCD4, PLCE1, PLCG1, PLCG2, PLCH1, PLD4, PLEK2, PLEKHA2, PLEKHG3, PLEKHG5, PLEKHG6, PLEKHH2, PLEKHO1, PLET1, PLIN3, PLLP, PLOD2, PLP1, PLPP6, PLPP7, PLPPR1, PLPPR5, PLS1, PLSCR3,
PLSCR4, PLXND1, PM20D1, PMEPA1, PML, PMM1, PMPCB, PMS2, PNLIP, PNO1, PNP, PNPLA4, PNPLA8, PODN, PODXL2, POFUT2, POGLUT1, POGLUT3, POLB, POLD2, POLD3, POLDIP2, POLE, POLE3, POLG,
POLI, POLL, POLR1B, POLR1E, POLR1F, POLR2H, POLR2I, POLR2J, POLR3B, POLR3E, POLR3F, POLR3GL, POMT1, POMT2, PON1, POP4, POU2AF1, POU3F4, POU6F1, POU6F2, PPAT, PPEF1, PPFIBP2, PPIH, PPIL1,
PPIP5K1, PPM1G, PPM1L, PPM1M, PPME1, PPP1R10, PPP1R12C, PPP1R14C, PPP1R16B, PPP1R1A, PPP1R21, PPP1R26, PPP1R35, PPP1R3D, PPP1R3G, PPP1R8, PPP1R9A, PPP1R9B, PPP2R3A, PPP2R5B, PPP2R5D, PPP3R1, PPP5C, PPP6R3, PPRC1,
PPTC7, PRDM10, PRDM12, PRDM15, PRDM5, PRDM6, PRDX3, PREPL, PREX2, PRF1, PRICKLE2, PRICKLE3, PRIM1, PRIM2, PRKAA2, PRKAG2, PRKAG3, PRKAR1B, PRKCZ, PRKD1, PRKD2, PRKG1, PRKN, PRKRA, PRM2,
PRMT1, PRMT7, PRMT9, PRND, PROX1, PRPF31, PRPH, PRPS2, PRPSAP1, PRR15, PRR19, PRR35, PRRC2B, PRRG2, PRRT2, PRSS12, PRSS16, PRSS22, PRSS23, PRSS55, PRSS56, PSAPL1, PSD, PSD3, PSIP1,
PSMA2, PSMA3, PSMA5, PSMC2, PSMC6, PSMD14, PSMD6, PSMD9, PSME2, PSMG4, PTCD3, PTCH1, PTCRA, PTGER3, PTGER4, PTGFR, PTGR1, PTH1R, PTH2, PTH2R, PTK2B, PTK7, PTOV1, PTPA, PTPN23,
PTPN7, PTPRB, PTPRD, PTPRJ, PTPRU, PTRH1, PTRH2, PTTG1, PUS3, PUS7, PUSL1, PWP1, PWP2, PWWP3A, PXDN, PXYLP1, PYM1, PYROXD1, PYROXD2, QPCTL, QRFP, QRFPR, QRICH2, R3HCC1L, RAB11FIP5,
RAB13, RAB20, RAB27A, RAB29, RAB34, RAB36, RAB3B, RAB3IP, RAB4A, RAB4B, RAB7B, RABGGTA, RABL6, RAD18, RAD51, RAD51AP1, RAD51B, RAD54B, RAD54L2, RAF1, RAI2, RALGPS1, RALGPS2, RANBP17, RANBP3,
RANBP6, RANGRF, RAP1GAP, RAP1GDS1, RAP2C, RAPGEF5, RARA, RARS1, RARS2, RASA3, RASAL1, RASD1, RASGEF1A, RASGEF1B, RASGRP3, RASIP1, RASL11B, RASSF1, RASSF2, RASSF5, RBAK, RBBP9, RBFOX1, RBFOX2, RBKS,
RBM14, RBM15B, RBM17, RBM18, RBM19, RBM23, RBM24, RBM38, RBM41, RBM42, RBM44, RBP1, RBPMS, RBPMS2, RCAN2, RCBTB1, RCBTB2, RCC1L, RCCD1, RCHY1, RCL1, RDH14, RDH5, RECQL, REEP1,
REEP4, REEP6, REG4, REL, REM1, RENBP, REPIN1, REPS2, RERG, REV1, REXO1, REXO5, RFC1, RFC4, RFC5, RFFL, RFK, RFLNB, RFTN1, RFWD3, RFXANK, RGCC, RGP1, RGS10, RGS12,
RGS17, RGS2, RGS22, RGS4, RGS7, RHBDD1, RHBDF2, RHCE, RHOBTB1, RHOBTB3, RHOD, RHOT1, RHOV, RHPN2, RIC8B, RIDA, RILPL2, RIMBP2, RIMKLA, RIMKLB, RIMS1, RIMS2, RINT1, RIPK1, RIPK4,
RIPOR3, RIPPLY1, RITA1, RLF, RMC1, RMDN3, RMP64, RNASEH1, RNASEK, RNF114, RNF115, RNF121, RNF123, RNF135, RNF141, RNF151, RNF157, RNF167, RNF182, RNF20, RNF214, RNF222, RNF44, RNF5, RNF7,
RNPEPL1, ROBO2, ROBO4, ROM1, ROR1, RORB, RP1L1, RPA1, RPAP1, RPAP3, RPL10L, RPL17-C18orf32, RPL22, RPL22L1, RPL26L1, RPL3, RPL38, RPP25L, RPRD1A, RPRD1B, RPRML, RPS11, RPS15, RPS19, RPS27A,
RPS27L, RPS6KA1, RPS6KA5, RPTOR, RPUSD1, RPUSD3, RRH, RRM2, RRM2B, RRN3, RRP12, RRP1B, RRP9, RRS1, RSPH14, RSRC1, RTCA, RTF2, RTN4IP1, RTRAF, RUFY3, RUFY4, RUMY1, RUSC1, RUSC2,
RUVBL1, RUVBL2, RWDD1, RWDD2A, RXFP1, RXYLT1, S100A10, S100A12, S100A16, S100A2, S100A3, S100A4, S1PR2, SACK1D, SACK1F, SACK1G, SAE1, SAG, SAMD14, SAMD5, SAP30L, SARNP, SART3, SASH1, SASH3,
SATB1, SAV1, SBSPON, SCAF1, SCAMP5, SCIMP, SCIN, SCLT1, SCML2, SCN1B, SCN2B, SCN3A, SCN4A, SCN5A, SCN7A, SCN8A, SCNN1D, SCO1, SCO2, SCRN2, SCRN3, SCRT1, SCYL3, SDAD1, SDC3,
SDCBP2, SDCCAG8, SDF2L1, SDR16C5, SDR42E1, SDSL, SEC13, SEC14L5, SEC16B, SEC61A2, SEC61G, SEL1L3, SELENOO, SELENOS, SELENOT, SELL, SEMA3F, SEMA3G, SEMA4A, SEMA4C, SEMA4F, SEMA6A, SEMA6D, SENP2, SEPHS1,
SEPTIN9, SERAC1, SERPINA3-2, SERPINA5, SERPIND1, SERTAD1, SESN2, SETD1B, SETD6, SETD9, SETDB1, SETDB2, SEZ6L, SF3B6, SFI1, SFMBT1, SFRP2, SFRP5, SFSWAP, SFT2D2, SFT2D3, SFTA2, SFTPC, SFXN2, SFXN4
